Disease: Sotos syndrome
Species: Mus musculus
Database: Alliance of Genome Resources disease annotations
Description: A syndrome that occurs rarely and is characterized by excessive physical growth during the first 2 to 3 years of life and that has material basis in heterozygous mutation in the NSD1 gene or deletion in the chromosome region 5q35 that includes the NSD1 gene.
Identifier: DOID:0112103
Synonyms: cerebral gigantism; cerebral gigantisms; chromosome 5q35 deletion syndrome; NSD1-RELATED CONDITION; NSD1-RELATED DISORDERS; Soto's syndrome
Parent terms: is a autosomal dominant disease; is a chromosomal disease; is a syndrome; is a Multiple Abnormalities
Evidence codes: IEA electronic annotation

Associated genes (3):
- Nsd1 (nuclear receptor-binding SET-domain protein 1): implicated via orthology, IEA based on NSD (Dme), NSD1 (Hsa)
- Nsd2 (nuclear receptor binding SET domain protein 2): implicated via orthology, IEA based on NSD (Dme)
- Nsd3 (nuclear receptor binding SET domain protein 3): implicated via orthology, IEA based on NSD (Dme)
